SRC (SRC proto-oncogene, non-receptor tyrosine kinase) (part 1 of 3)
Homo sapiens, GTRD 20.06

Method: at least one ChIP-seq meta-cluster of the factor in the promoter, -1000 to +100 bp from the transcription start site

Bound genes (8011):
AAAS, AAGAB, AAK1, AAMDC, AAMP, AAR2, AARS2, AARSD1, AASDH, ABCA10, ABCA17P, ABCA3, ABCA4, ABCB1, ABCB10, ABCB6, ABCB8, ABCB9, ABCC10, ABCC11, ABCC3, ABCC5, ABCD3, ABCD4, ABCF1,
ABCF2, ABHD12, ABHD13, ABHD16A, ABHD17C, ABHD18, ABHD2, ABHD3, ABHD5, ABI1, ABI2, ABL1, ABL2, ABLIM2, ABR, ABRACL, ABRAXAS1, ABRAXAS2, ABT1, ABTB1, ABTB2, AC000035.1, AC002310.2, AC002310.4, AC002470.1,
AC003685.1, AC004691.1, AC004771.4, AC004817.3, AC004839.2, AC005256.1, AC005304.1, AC005332.4, AC005523.1, AC005537.1, AC005632.3, AC005696.1, AC005786.2, AC005837.4, AC005920.1, AC006026.3, AC006238.1, AC006483.2, AC007029.1, AC007114.2, AC007513.1, AC007834.1, AC007849.1, AC007881.3, AC007950.2,
AC008147.1, AC008443.4, AC008494.3, AC008572.1, AC008608.2, AC008686.1, AC008734.2, AC008735.1, AC008735.2, AC008738.1, AC008764.6, AC008897.2, AC009093.2, AC009093.4, AC009097.4, AC009118.2, AC009126.1, AC009133.4, AC009309.1, AC009812.1, AC009961.1, AC010198.1, AC010201.1, AC010271.2, AC010319.3,
AC010327.5, AC010333.3, AC010336.1, AC010463.3, AC011445.2, AC011468.5, AC011491.3, AC011509.2, AC011510.1, AC011815.1, AC012313.7, AC012313.9, AC012358.3, AC012485.1, AC012501.2, AC012615.1, AC013356.3, AC013565.3, AC015795.1, AC015802.4, AC015813.4, AC015849.2, AC015853.2, AC016027.1, AC016257.1,
AC016405.2, AC016738.1, AC016773.1, AC016831.1, AC016907.2, AC017083.1, AC017104.1, AC018521.3, AC018607.1, AC019254.1, AC020558.2, AC020765.2, AC020910.5, AC020922.4, AC021016.3, AC021491.3, AC022007.1, AC022034.4, AC022098.2, AC022098.4, AC022146.2, AC022201.2, AC022364.1, AC022509.4, AC022778.1,
AC023509.3, AC023790.2, AC025442.1, AC025766.1, AC025946.1, AC026191.1, AC026202.2, AC026202.3, AC026461.3, AC026803.2, AC027307.1, AC027702.1, AC034102.3, AC051619.8, AC051649.1, AC053503.5, AC064801.1, AC064836.3, AC067930.1, AC068205.2, AC068385.1, AC068389.2, AC068418.1, AC068473.5, AC068790.6,
AC073283.2, AC073314.1, AC073389.1, AC073508.3, AC073896.4, AC074032.1, AC074044.1, AC074286.1, AC078850.2, AC079305.1, AC079305.3, AC079447.1, AC079610.1, AC079790.1, AC080013.5, AC083843.2, AC083880.1, AC084018.1, AC084082.1, AC087190.2, AC087289.2, AC087388.1, AC087392.5, AC087893.2, AC090023.2,
AC090193.1, AC090409.1, AC090607.5, AC090791.1, AC090844.2, AC091062.1, AC091271.1, AC091564.6, AC092068.1, AC092119.3, AC092120.1, AC092140.1, AC092265.1, AC092435.1, AC092720.1, AC092807.1, AC092944.1, AC093249.2, AC093503.1, AC093512.1, AC093904.1, AC096745.2, AC097358.2, AC097372.1, AC098850.2,
AC099541.1, AC099681.2, AC100793.2, AC100835.1, AC103724.3, AC103952.1, AC105450.1, AC106028.2, AC106037.3, AC106739.1, AC108134.2, AC108868.2, AC110285.6, AC112220.2, AC114271.1, AC114956.1, AC116021.1, AC116036.2, AC117383.1, AC118553.1, AC118754.2, AC118755.1, AC120024.1, AC121338.1, AC122719.2,
AC123595.2, AC124276.1, AC125494.1, AC126763.1, AC127002.2, AC127522.1, AC128709.1, AC130343.2, AC131235.3, AC133550.3, AC134349.1, AC135048.3, AC135050.5, AC135178.4, AC136475.4, AC137590.2, AC137630.3, AC138932.5, AC139530.1, AC142472.1, AC144450.1, AC145285.3, AC211433.2, AC211476.2, AC233992.3,
AC242426.2, AC242426.3, AC243585.2, AC243960.1, AC245014.3, AC245052.1, AC246785.3, ACAA1, ACAD11, ACAD8, ACAD9, ACADM, ACADSB, ACADVL, ACAT2, ACBD4, ACBD5, ACCS, ACIN1, ACLY, ACO1, ACO2, ACOT11, ACOT13, ACOT2,
ACOT7, ACOT8, ACOX1, ACOX2, ACOX3, ACP2, ACP6, ACSF3, ACSL1, ACSL4, ACSL5, ACSL6, ACSS2, ACTB, ACTG1, ACTMAP, ACTN1, ACTN1-DT, ACTR10, ACTR1A, ACTR2, ACTR6, ACTR8, ACVR1, ACYP1,
ACYP2, AD000671.3, ADAM11, ADAM15, ADAM17, ADAM22, ADAMTS17, ADAMTS6, ADAMTSL4, ADAMTSL5, ADAP2, ADAR, ADAT1, ADAT2, ADAT3, ADCK1, ADCK5, ADCY4, ADGRE3, ADGRF3, ADGRG3, ADGRL1, ADGRV1, ADISSP, ADK,
ADNP, ADO, ADPRHL1, ADPRM, ADPRS, ADRM1, ADSL, ADSS2, ADTRP, AF064860.1, AF111167.1, AF111169.2, AF213884.3, AFDN, AFF1, AFF4, AFF4-DT, AFG2B, AFG3L1P, AFMID, AFTPH, AGA, AGAP1, AGAP12P, AGAP3,
AGBL5, AGBL5-AS1, AGK, AGK-DT, AGO1, AGO2, AGO3, AGPAT1, AHCTF1, AHCY, AHCYL1, AHCYL2, AHI1, AHNAK, AHSA1, AHSA2P, AIDA, AIMP1, AIMP2, AIP, AIRIM, AJUBA, AK2, AK5, AK9,
AKAP1, AKAP1-DT, AKAP10, AKAP11, AKIRIN1, AKIRIN2, AKNA, AKNAD1, AKR1B1, AKT1S1, AKT2, AL008718.2, AL009181.1, AL021578.1, AL023803.3, AL023806.1, AL023881.1, AL031665.2, AL031773.1, AL031848.2, AL033528.2, AL034376.2, AL034428.1, AL034548.1, AL035420.3,
AL035427.1, AL049597.2, AL049780.2, AL049840.4, AL050402.1, AL080276.2, AL096828.1, AL109811.4, AL109930.1, AL109945.1, AL118558.3, AL121906.1, AL133396.2, AL133467.2, AL133481.1, AL133551.1, AL136301.1, AL136982.7, AL137027.1, AL137060.3, AL137856.1, AL138762.1, AL138831.1, AL138831.2, AL138885.2,
AL138895.1, AL138966.2, AL139035.1, AL139161.1, AL139246.1, AL139384.2, AL139420.2, AL139424.1, AL157371.1, AL157400.5, AL157813.1, AL157888.1, AL158835.2, AL160291.1, AL161421.1, AL161640.1, AL161756.1, AL161937.1, AL162171.1, AL162591.2, AL352984.1, AL353708.1, AL353708.3, AL353801.3, AL353803.4,
AL356310.1, AL356488.2, AL357033.1, AL357127.1, AL357314.1, AL358472.4, AL358933.1, AL359258.2, AL359555.1, AL359878.1, AL360012.1, AL360270.3, AL365295.1, AL365436.2, AL390066.1, AL391069.3, AL392046.1, AL442125.2, AL450468.2, AL451085.1, AL512506.1, AL512604.3, AL512625.2, AL513314.1, AL592211.1,
AL592295.4, AL592431.2, AL627171.1, AL645608.5, AL645608.8, AL669970.2, AL691403.2, AL731566.3, AL731577.2, ALAD, ALAS1, ALCAM, ALDH18A1, ALDH1A2, ALDH3A2, ALDH3B1, ALDH4A1, ALDH6A1, ALDH7A1, ALDOA, ALG1, ALG10, ALG10B, ALG13, ALG14,
ALG2, ALG3, ALG8, ALKBH1, ALKBH2, ALKBH3, ALKBH4, ALKBH5, ALKBH8, ALMS1, ALOX12B, ALOX5AP, ALOXE3, ALS2, ALYREF, AMACR, AMANZI, AMBRA1, AMD1, AMDHD1, AMDHD2, AMIGO2, AMN1, AMN1-AS1, AMOTL1,
AMOTL2, AMPD3, AMT, AMZ2, AMZ2P1, ANAPC11, ANAPC13, ANAPC15, ANAPC2, ANAPC5, ANAPC7, ANG, ANGEL1, ANK1, ANK2, ANKEF1, ANKIB1, ANKRA2, ANKRD1, ANKRD11, ANKRD11-AS2, ANKRD12, ANKRD13A, ANKRD13C, ANKRD13C-DT,
ANKRD13D, ANKRD16, ANKRD22, ANKRD23, ANKRD24, ANKRD26, ANKRD28, ANKRD33BP1, ANKRD36, ANKRD36B, ANKRD39, ANKRD40, ANKRD42, ANKRD42-DT, ANKRD46, ANKRD53, ANKRD54, ANKS3, ANKZF1, ANLN, ANO10, ANP32A, ANTKMT, ANTXR1, ANXA11,
ANXA2, ANXA4, AP000769.2, AP000781.1, AP000864.1, AP000879.2, AP001062.2, AP001107.5, AP001160.2, AP001160.3, AP001178.1, AP001269.4, AP001412.1, AP001432.1, AP001453.1, AP001596.1, AP003059.2, AP003119.3, AP003419.2, AP003419.3, AP003555.1, AP003900.1, AP004609.1, AP005120.1, AP005329.3,
AP005482.2, AP006621.4, AP1AR, AP1B1, AP1G1, AP1G2, AP1M1, AP1M2, AP2A1, AP2B1, AP2M1, AP2S1, AP3B1, AP3D1, AP3M1, AP3M2, AP3S2, AP4B1, AP4M1, AP5S1, AP5Z1, APAF1, APBA2, APBA3, APBB1,
APBB2, APBB3, APC2, APEH, APH1A, API5, APIP, APLP2, APMAP, APOBEC3C, APOBEC3D, APOLD1, APOM, APP, APPBP2, APPL2, APTX, AQP1, AQR, ARAP1, ARAP1-AS2, ARAP3, ARB2A, AREL1, ARF3,
ARF4, ARF5, ARF6, ARFGAP2, ARFIP1, ARFIP2, ARFRP1, ARHGAP1, ARHGAP11B-DT, ARHGAP12, ARHGAP19, ARHGAP19-SLIT1, ARHGAP22, ARHGAP26, ARHGAP27, ARHGAP29-AS1, ARHGAP32, ARHGAP33, ARHGAP40, ARHGAP42, ARHGEF1, ARHGEF12, ARHGEF16, ARHGEF17, ARHGEF17-AS1,
ARHGEF2, ARHGEF2-AS1, ARHGEF3, ARHGEF37, ARHGEF39, ARID1A, ARID1B, ARID3A, ARID3B, ARID4A, ARID4B, ARID5A, ARID5B, ARIH1, ARIH2, ARL1, ARL16, ARL2, ARL2-SNX15, ARL2BP, ARL3, ARL4A, ARL6, ARL6IP1, ARL6IP4,
ARL8B, ARMC1, ARMC2, ARMC5, ARMC7, ARMC8, ARMCX5, ARMCX5-GPRASP2, ARMH1, ARMH3, ARMH4, ARNT, ARPC1A, ARPC2, ARPC3, ARPC4, ARPC4-TTLL3, ARPC5, ARPC5L, ARRDC1, ARRDC2, ARRDC3, ARRDC3-AS1, ARSB, ARSG,
ARSK, ARV1, ASAH2B, ASAP1, ASAP2, ASB1, ASB2, ASB6, ASCC1, ASF1A, ASF1B, ASH1L, ASH2L, ASNSD1, ASPH, ASPHD1, ASPSCR1, ASS1, ASTE1, ASXL1, ASXL2, ATAD1, ATAD2, ATAD2B, ATAD3A,
ATAD3B, ATE1, ATF1, ATF2, ATF6, ATF6-DT, ATF7, ATF7-NPFF, ATF7IP, ATG13, ATG14, ATG16L1, ATG16L2, ATG2A, ATG3, ATG4A, ATG4B, ATG4C, ATG5, ATG7, ATG9A, ATIC, ATL1, ATL2, ATL3,
ATOSB, ATOX1, ATP13A1, ATP13A4, ATP1A3, ATP1B2, ATP1B3, ATP2B1, ATP2B1-AS1, ATP2C1, ATP5F1B, ATP5F1D, ATP5F1E, ATP5MC1, ATP5MC2, ATP5MC3, ATP5ME, ATP5MF, ATP5MF-PTCD1, ATP5MJ, ATP5MK, ATP5PD, ATP5PF, ATP5PO, ATP6V0A1,
ATP6V0A2, ATP6V0C, ATP6V0CP3, ATP6V0D1, ATP6V0D1-DT, ATP6V1A, ATP6V1D, ATP6V1E1, ATP6V1F, ATP6V1G1, ATP6V1G2, ATP6V1G2-DDX39B, ATP6V1H, ATP7A, ATPAF2, ATPSCKMT, ATR, ATRAID, ATRN, ATRNL1, ATXN1L, ATXN2, ATXN2L, ATXN7L1, ATXN7L2,
AUNIP, AUP1, AURKA, AURKAIP1, AXDND1, AXL, AZI2, AZIN1, B2M, B3GALNT2, B3GALT9, B3GAT3, B4GALT4, B4GALT7, B4GAT1, B4GAT1-DT, B9D1, BAALC, BABAM1, BABAM2, BACC1, BACE1, BACH2, BAD, BAG2,
BAG3, BAG5, BAG6, BANF1, BANP, BAP1, BARD1, BATF3, BAX, BBC3, BBIP1, BBS1, BBS10, BBS12, BBS9, BBX, BCAN-AS2, BCAP29, BCAR1, BCAR3, BCAT2, BCDIN3D, BCKDHA, BCKDK, BCL2L1,
BCL2L12, BCL2L12P1, BCL2L13, BCL2L2, BCL2L2-PABPN1, BCL6, BCL7B, BCLAF1, BCO2, BCORL1, BCR, BCS1L, BDH1, BDNF-AS, BECN1, BEGAIN, BEND6, BEND7, BEST3, BET1, BET1L, BFSP1, BHLHE40, BICD1, BICD2,
BICRA, BICRA-AS2, BIN1, BIN3, BIRC2, BIRC5, BIRC6, BIVM, BLCAP, BLM, BLOC1S1, BLOC1S2, BLOC1S3, BLOC1S5, BLOC1S5-TXNDC5, BLOC1S6, BLTP2, BLTP3B, BLTP3B-DT, BLVRB, BLZF1, BMAL1, BMP1, BMPR1A, BMPR2,
BMS1, BMS1P4, BMS1P4-AGAP5, BNIP1, BNIP2, BOD1, BOD1L1, BOLA3, BOLA3-DT, BORCS5, BORCS7, BORCS8, BPHL, BPTF, BRCA1, BRCA2, BRCC3, BRD3, BRD8, BRD9, BRF2, BRI3, BRI3BP, BRINP2, BRIX1,
BRME1, BRMS1, BRMS1L, BROX, BRPF1, BRSK2, BRWD1, BRWD3, BST2, BTAF1, BTBD1, BTBD3, BTD, BTF3, BTK, BTN2A1, BTNL12P, BTRC, BUB1B, BUB3, BUD13, BUD13-DT, BUD23, BUD31, BX323046.1,
BYSL, BZW1, C10orf143, C10orf88, C10orf90, C11orf21, C11orf24, C11orf58, C11orf65, C11orf68, C11orf71, C11orf98, C12orf43, C12orf57, C12orf60, C12orf76, C14orf93, C16orf46, C17orf114, C17orf58, C17orf75, C19orf25, C19orf38, C19orf44, C19orf47,
C19orf48P, C19orf53, C19orf81, C1D, C1GALT1C1, C1orf122, C1orf159, C1orf174, C1orf198, C1orf52, C1orf53, C1orf56, C1orf74, C1QBP, C1QTNF6, C20orf141, C20orf96, C2CD2L, C2CD3, C2CD5, C2orf15, C2orf42, C2orf68, C2orf69, C2orf78,
C2orf92, C3, C3orf38, C3orf52, C4orf36, C4orf46, C5orf15, C5orf22, C5orf34, C6orf120, C6orf47, C6orf52, C6orf89, C7orf25, C8G, C8orf33, C8orf44, C8orf76, C8orf82, C9, C9orf43, C9orf78, CA13, CAAP1, CAB39,
CAB39L, CABLES2, CACNA1A, CACNB4, CACTIN, CACYBP, CAD, CAGE1, CALCOCO1, CALCOCO2, CALD1, CALM1, CALM2, CALM3, CALR3, CAMKK2, CAMKMT, CAMLG, CAMTA1, CAND1, CAP1, CAP1P2, CAPG, CAPN10, CAPN12,
CAPN2, CAPN7, CAPNS1, CAPRIN1, CAPRIN2, CARD10, CARD8, CARD8-AS1, CARMIL3, CARS1, CASC11, CASC2, CASKIN1, CASKIN2, CASP7, CAST, CASZ1, CATSPER1, CATSPERD, CATSPERG, CAV1, CBFA2T2, CBLL1, CBLN3, CBR3-AS1,
CBR4, CBX1, CBX3, CBX4, CBY2, CC2D1A, CCAR2, CCDC102B, CCDC106, CCDC107, CCDC117, CCDC12, CCDC122, CCDC124, CCDC125, CCDC14, CCDC142, CCDC146, CCDC148, CCDC150, CCDC157, CCDC163, CCDC174, CCDC18, CCDC190,
CCDC191, CCDC192, CCDC22, CCDC28A, CCDC28A-AS1, CCDC30, CCDC38, CCDC42, CCDC43, CCDC47, CCDC51, CCDC57, CCDC59, CCDC6, CCDC66, CCDC7, CCDC71, CCDC77, CCDC82, CCDC83, CCDC86, CCDC88A, CCDC88C, CCDC88C-DT, CCDC90B,
CCDC91, CCDC92, CCDC97, CCDC9B, CCL24, CCN2, CCN5, CCNB1, CCNB1IP1, CCNC, CCND1, CCND3, CCNG2, CCNH, CCNI, CCNJ, CCNJL, CCNL1, CCNP, CCNT1, CCNYL1, CCP110, CCPG1, CCR5AS, CCRL2,
CCT2, CCT3, CCT4, CCT5, CCT7, CCT8, CCZ1B, CCZ1P1, CD151, CD163L1, CD22, CD2BP2, CD302, CD320, CD34, CD44, CD59, CD68, CD70, CD72, CD79A, CD82, CD83, CD8A, CDADC1,
CDC123, CDC16, CDC20, CDC20-DT, CDC25B, CDC25C, CDC26, CDC34, CDC37, CDC40, CDC42, CDC42BPG, CDC42EP1, CDC42EP2, CDC42EP3, CDC42EP4, CDC42SE1, CDC42SE2, CDC45, CDC50A, CDC6, CDC73, CDCA3, CDCA5, CDCA7,
CDCA7L, CDCA8, CDH1, CDH13-AS2, CDH24, CDH26, CDHR3, CDIP1, CDIPT, CDIPTOSP, CDK11A, CDK11B, CDK12, CDK15, CDK17, CDK19, CDK2AP1, CDK2AP2, CDK3, CDK4, CDK5, CDK5RAP1, CDK5RAP2, CDK5RAP3, CDK7,
CDK8, CDK9, CDKAL1, CDKL1, CDKL3, CDKN2AIP, CDKN2C, CDKN2D, CDKN3, CDNF, CDS2, CDYL, CDYL-AS1, CEACAM16-AS1, CEACAM19, CEACAM21, CEBPG, CEBPZ, CELF1, CELF5, CELSR1, CEMP1, CENATAC, CENPA, CENPB,
CENPBD1P, CENPF, CENPH, CENPL, CENPO, CENPP, CENPS, CENPS-CORT, CENPT, CENPU, CENPV, CENPW, CEP120, CEP126, CEP128, CEP135, CEP164, CEP170, CEP250, CEP290, CEP350, CEP41, CEP55, CEP57, CEP57L1,
CEP70, CEP76, CEP83, CEP83-DT, CEP85L, CEP89, CEP95, CEP97, CEPT1, CERCAM, CERS2, CERS6, CERT1, CES2, CETN3, CETN3-AS1, CFAP20, CFAP206, CFAP210, CFAP298, CFAP298-TCP10L, CFAP410, CFAP418, CFAP57, CFAP68,
CFAP74, CFAP96, CFAP99, CFDP1, CFL1, CFL1P1, CFLAR, CGGBP1, CGRRF1, CHAC1, CHAC2, CHAF1B, CHAMP1, CHCHD1, CHCHD10, CHCHD2, CHCHD3, CHCHD4, CHCHD5, CHCHD6, CHCT1, CHD1, CHD1L, CHD2, CHD3,
CHD6, CHD7, CHD8, CHD9, CHERP, CHFR, CHID1, CHKA, CHM, CHMP1B, CHMP2A, CHMP3, CHMP4A, CHMP4B, CHMP5, CHMP7, CHN1, CHPF, CHPT1, CHRAC1, CHRNB1, CHROMR, CHST11, CHST15, CHST2,
CHTOP, CHUK, CHURC1, CHURC1-FNTB, CIAO1, CIAO2A, CIAO2B, CIAO3, CIAPIN1, CIB4, CIC, CIDEB, CIDECP1, CIITA, CILK1, CINP, CIP2A, CIPC, CIRBP, CIRSR, CISD1, CIT, CKAP2L, CKAP5, CKMT2-AS1,
CKS1B, CKS2, CLASP1, CLASP2, CLASRP, CLCF1, CLCN4, CLCN6, CLCNKA, CLDN12, CLDN14-AS1, CLDN2, CLDN5, CLDN6, CLEC16A, CLEC2D, CLHC1, CLINT1, CLIP1, CLIP4, CLK1, CLK3, CLK4, CLN3, CLN8,
CLN8-AS1, CLNK, CLOCK, CLP1, CLPB, CLPP, CLPTM1, CLPTM1L, CLPX, CLTA, CLTC, CLU, CLUH, CLUL1, CMAS, CMC1, CMTR1, CMTR2, CNBD2, CNBP, CNEP1R1, CNIH1, CNIH2, CNIH3, CNIH4,
CNN3, CNNM4, CNOT1, CNOT10, CNOT12, CNOT3, CNOT6, CNOT8, CNOT9, CNPPD1, CNPY2, CNPY4, CNST, CNTD1, CNTROB, COA1, COA3, COA4, COA5, COA6, COA6-AS1, COA7, COA8, COASY, COG2,
COG3, COG8, COL16A1, COL1A1, COL27A1, COL5A1, COL6A4P1, COL7A1, COL9A3, COMMD1, COMMD2, COMMD5, COMMD9, COMTD1, COPA, COPE, COPG1, COPS2, COPS3, COPS4, COPS5, COPS7A, COPS7B, COPS8, COPS8-DT,
COPS9, COQ10A, COQ3, COQ4, COQ5, COQ6, COQ7, COQ7-DT, COQ8A, COQ8B, COQ9, CORO1B, CORO7, COTL1, COX10, COX10-DT, COX14, COX15, COX16, COX17, COX18, COX5A, COX6A1, COX6B1, COX7A2,
COX7A2L, COX7B, COX7C, COX8A, COXFA4, CP, CPA4, CPB2-AS1, CPEB3, CPEB4, CPNE2, CPNE8, CPOX, CPQ, CPSF1, CPSF3, CPSF4, CPSF7, CPXM2, CRADD, CRBN, CREB3, CREB3L1, CREB5, CREBBP,
CREBL2, CREBZF, CREG2, CREM, CRK, CRKL, CRLF1, CROCCP2, CRPPA, CRTC1, CRTC2, CRTC3-AS1, CRY1, CRY2, CRYBG3, CS, CSAD, CSDE1, CSE1L-DT, CSF1, CSF2, CSGALNACT2, CSGALNACT2-DT, CSKMT, CSNK1A1,
CSNK1D, CSNK1E, CSNK1G1, CSNK1G2, CSNK2A1, CSNK2A2, CSNK2B, CSPP1, CSRNP2, CST1, CST3, CST4, CST5, CSTF1, CSTF2, CSTF2T, CSTF3, CSTF3-DT, CSTP1, CSTPP1, CTBP2, CTCF, CTDNEP1, CTDP1, CTDSP1,
CTHRC1, CTIF, CTNNA1, CTNNA1-AS1, CTNNA3, CTNNB1, CTNNBIP1, CTNNBL1, CTNND1, CTNS, CTPS2, CTR9, CTRB2, CTSA, CTSS, CTTN, CTU1, CTU2, CUEDC1, CUEDC2, CUL2, CUL3, CUL4A, CUL7, CUTC,
CWC15, CWC22, CWC25, CWC27, CWF19L2, CXCL2, CXCL8, CXXC1, CXXC5, CYB561, CYB561A3, CYB561D2, CYB5D1, CYB5D2, CYB5R4, CYBA, CYC1, CYCS, CYFIP1, CYLD, CYP1A1, CYP20A1, CYP26B1, CYP2R1, CYP46A1,
CYP4V2, CYREN, CYRIB, CYSRT1, CYTH1, CYTH2, CYTH4, CZIB, CZIB-DT, D2HGDH, DAAM1, DAB1, DAB2, DAD1, DAGLB, DALRD3, DANCR, DAP3, DARS2, DAW1, DAXX, DAZAP2, DBF4, DBF4B, DBN1,
DBNDD2, DBNL, DBP, DBR1, DCAF1, DCAF11, DCAF13, DCAF16, DCAF17, DCAF6, DCAF7, DCAF8, DCAKD, DCDC1, DCLRE1A, DCLRE1B, DCLRE1C, DCP1A, DCPH1, DCST2, DCTN1, DCTN2, DCTN3, DCTN5, DCUN1D4,
DCUN1D5, DDA1, DDAH2, DDHD1, DDHD1-DT, DDI2, DDIAS, DDIT3, DDIT4, DDX1, DDX11, DDX11-AS1, DDX18, DDX19A, DDX19A-DT, DDX21, DDX23, DDX25, DDX27, DDX28, DDX39A, DDX39B, DDX39B-AS1, DDX42, DDX46,
DDX47, DDX49, DDX5, DDX50, DDX51, DDX55, DDX59, DDX59-AS1, DDX6, DEAF1, DEDD, DEF6, DEFB118, DELE1, DENND10, DENND1C, DENND2A, DENND2B, DENND3, DENND3-AS1, DENND4B, DENND6A, DENND6A-DT, DENR, DESI2,
DET1, DFFA, DGAT1, DGAT2, DGAT2-DT, DGKD, DGKG, DGKH, DGKZ, DGUOK, DHCR7, DHDDS, DHFR, DHPS, DHRS1, DHRS7, DHRS7B, DHRS9, DHX16, DHX30, DHX32, DHX33, DHX35, DHX38, DHX40,
DHX8, DHX9, DIABLO, DIAPH1, DIAPH1-AS1, DICER1, DICER1-AS1, DIDO1, DIP2A, DIP2B, DIS3L2, DISC1, DISP3, DKFZP434A062, DKK3, DLC1, DLEU2, DLG1, DLG1-AS1, DLG4, DLGAP4, DLGAP4-AS1, DLL1, DLST, DLX4,
DMAC2L, DMAP1, DMTF1, DMTF1-AS1, DMWD, DMXL1, DNAAF10, DNAAF19, DNAAF8, DNAH11, DNAH14, DNAH2, DNAH6, DNAH7, DNAI1, DNAI7, DNAJA1, DNAJA3, DNAJB11, DNAJB12, DNAJB13, DNAJB2, DNAJB5, DNAJB6, DNAJC11,
DNAJC14, DNAJC17, DNAJC18, DNAJC2, DNAJC24, DNAJC25, DNAJC25-GNG10, DNAJC27, DNAJC27-AS1, DNAJC28, DNAJC30, DNAJC7, DNAJC9-AS1, DNAL1, DNER, DNM1, DNM1L, DNM2, DNMT1, DNMT3A, DNMT3B, DNPEP, DNPEP-AS1, DNTTIP2, DOC2A,
DOCK4, DOCK9, DOHH, DOK1, DOLPP1, DOP1A, DORIP1, DOT1L, DPAGT1, DPCD, DPH1, DPH2, DPH3, DPH6, DPH6-DT, DPH7, DPM1, DPM2, DPM3, DPP3, DPP8, DPP9, DPY19L1, DPY19L3, DPY19L3-DT,
DPY19L4, DPY30, DQX1, DR1, DRAM1, DRAM2, DRAP1, DRC10, DRC12, DRC3, DRC9, DRG1, DRG2, DROSHA, DSN1, DST, DSTN, DSTYK, DTD1, DTNB, DTWD1, DTWD2, DTX3L, DTX4, DUS1L,
DUS2, DUS3L, DUSP10, DUSP11, DUSP16, DUSP19, DUSP22, DUSP3, DUSP5, DUSP6, DUSP8, DVL1, DVL2, DXO, DYM-AS1, DYNC1I2, DYNC1LI2, DYNC1LI2-DT, DYNC2I2, DYNC2LI1, DYNLL1, DYNLL2, DYNLL2-DT, DYNLRB1, DYNLRB2,
DYNLT2, DYNLT4, DZANK1, DZIP3, E2F3, E2F4, E2F6, E2F7, E4F1, EAF1, EAPP, EARS2, EBAG9, EBLN3P, EBNA1BP2, EBPL, ECD, ECE1, ECE2, ECH1, ECHDC1, ECHS1, ECI1, ECSIT, EDC3,
EDC4, EDEM1, EDN1, EDRF1, EDRF1-DT, EED, EEF1A1, EEF1A1P23, EEF1A1P39, EEF1AKMT2, EEF1AKMT3, EEF1B2, EEF1E1, EEF2K, EEFSEC, EFCAB11, EFCAB7, EFEMP2, EFHB, EFHC1, EFL1, EFNA3, EFNA4, EFNA4-EFNA3, EFNA5,
EFR3B, EFTUD2, EGFL7, EGFLAM-AS5, EGLN2, EGR1, EGR2, EHBP1, EHD1, EHD2, EHD4, EHHADH, EI24, EID2B, EIF1, EIF1AD, EIF1B, EIF2A, EIF2AK1, EIF2AK3, EIF2AK3-DT, EIF2B1, EIF2B2, EIF2B4, EIF2B5,
EIF2D, EIF2S1, EIF2S2, EIF3A, EIF3B, EIF3D, EIF3E, EIF3F, EIF3G, EIF3H, EIF3I, EIF3K, EIF3L, EIF3M, EIF4A1, EIF4A2, EIF4A3, EIF4E, EIF4E2, EIF4ENIF1, EIF5, EIF5B, EIF6, EIPR1, ELAC2,
ELAVL1, ELF2, ELF3, ELL, ELL2, ELMO3, ELMOD2, ELMOD3, ELOA, ELOC, ELOF1, ELP4, ELP5, ELP6, EMC1, EMC1-AS1, EMC3, EMC4, EMC6, EMC7, EMD, EME1, EME2, EMG1, EMG1-1,
EML1, EML2, EML2-AS1, EML3, EML6, EMP1, EMSY, EMSY-DT, ENC1, ENDOV, ENG, ENGASE, ENKUR, ENO1, ENO3, ENOPH1, ENPP1, ENPP3, ENSG00000064489, ENSG00000100101, ENSG00000105793, ENSG00000111671, ENSG00000111780, ENSG00000111850, ENSG00000115239,
ENSG00000116957, ENSG00000119812, ENSG00000120709, ENSG00000124224, ENSG00000124593, ENSG00000125514, ENSG00000130703, ENSG00000131885, ENSG00000133961, ENSG00000139323, ENSG00000140650, ENSG00000141858, ENSG00000141979, ENSG00000144455, ENSG00000144785, ENSG00000148362, ENSG00000151067, ENSG00000151327, ENSG00000154874, ENSG00000158169, ENSG00000159216, ENSG00000159239, ENSG00000163156, ENSG00000163602, ENSG00000166272,
ENSG00000166848, ENSG00000168852, ENSG00000170919, ENSG00000171570, ENSG00000174840, ENSG00000176124, ENSG00000176912, ENSG00000176933, ENSG00000177337, ENSG00000177418, ENSG00000178636, ENSG00000178882, ENSG00000181135, ENSG00000181222, ENSG00000182109, ENSG00000183514, ENSG00000184220, ENSG00000186301, ENSG00000186448, ENSG00000186854, ENSG00000188185, ENSG00000196096, ENSG00000196295, ENSG00000196605, ENSG00000196741,
ENSG00000196826, ENSG00000197099, ENSG00000197182, ENSG00000197536, ENSG00000197912, ENSG00000198106, ENSG00000198948, ENSG00000200084, ENSG00000202360, ENSG00000203363, ENSG00000203497, ENSG00000203546, ENSG00000203709, ENSG00000203761, ENSG00000203804, ENSG00000204055, ENSG00000205464, ENSG00000205534, ENSG00000205622, ENSG00000205794, ENSG00000206828, ENSG00000212127, ENSG00000213122, ENSG00000213160, ENSG00000213204,
ENSG00000213228, ENSG00000214106, ENSG00000214439, ENSG00000214900, ENSG00000215067, ENSG00000215154, ENSG00000215440, ENSG00000215464, ENSG00000215838, ENSG00000216523, ENSG00000217801, ENSG00000218226, ENSG00000218996, ENSG00000221571, ENSG00000221990, ENSG00000223485, ENSG00000223725, ENSG00000223734, ENSG00000223745, ENSG00000223768, ENSG00000224032, ENSG00000224157, ENSG00000224311, ENSG00000224321, ENSG00000224358,
ENSG00000224467, ENSG00000224505, ENSG00000224786, ENSG00000224897, ENSG00000225173, ENSG00000225292, ENSG00000225446, ENSG00000225506, ENSG00000225511, ENSG00000225720, ENSG00000225727, ENSG00000225760, ENSG00000225880, ENSG00000225969, ENSG00000225975, ENSG00000226200, ENSG00000226445, ENSG00000226570, ENSG00000226604, ENSG00000226756, ENSG00000226853, ENSG00000226864, ENSG00000227036, ENSG00000227080, ENSG00000227398,
ENSG00000227482, ENSG00000227492, ENSG00000227702, ENSG00000227706, ENSG00000227775, ENSG00000227790, ENSG00000227934, ENSG00000228015, ENSG00000228175, ENSG00000228201, ENSG00000228265, ENSG00000228274, ENSG00000228293, ENSG00000228327, ENSG00000228393, ENSG00000228404, ENSG00000228450, ENSG00000228459, ENSG00000228512, ENSG00000228624, ENSG00000228782, ENSG00000228791, ENSG00000229083, ENSG00000229140, ENSG00000229276,
ENSG00000229291, ENSG00000229388, ENSG00000229498, ENSG00000229539, ENSG00000229647, ENSG00000229766, ENSG00000229947, ENSG00000230021, ENSG00000230124, ENSG00000230155, ENSG00000230385, ENSG00000230400, ENSG00000230438, ENSG00000230530, ENSG00000230555, ENSG00000230621, ENSG00000230731, ENSG00000230834, ENSG00000231154, ENSG00000231170, ENSG00000231304, ENSG00000231584, ENSG00000231770, ENSG00000232022, ENSG00000232098,
ENSG00000232117, ENSG00000232298, ENSG00000232528, ENSG00000232725, ENSG00000232983, ENSG00000233246, ENSG00000233275, ENSG00000233352, ENSG00000233396, ENSG00000233509, ENSG00000233547, ENSG00000233684, ENSG00000233825, ENSG00000233858, ENSG00000234076, ENSG00000234336, ENSG00000234494, ENSG00000234784, ENSG00000235214, ENSG00000235354, ENSG00000235420, ENSG00000235497, ENSG00000235549, ENSG00000235677, ENSG00000235790,
ENSG00000235911, ENSG00000235944, ENSG00000236053, ENSG00000236318, ENSG00000236347, ENSG00000236352, ENSG00000236519, ENSG00000236591, ENSG00000236750, ENSG00000236751, ENSG00000236894, ENSG00000237126, ENSG00000237166, ENSG00000237193, ENSG00000237265, ENSG00000237352, ENSG00000237436, ENSG00000237580, ENSG00000237753, ENSG00000237854, ENSG00000237879, ENSG00000237945, ENSG00000238141, ENSG00000239332, ENSG00000239523,
ENSG00000239911, ENSG00000239944, ENSG00000239969, ENSG00000240006, ENSG00000240875, ENSG00000241690, ENSG00000241907, ENSG00000241990, ENSG00000242073, ENSG00000242147, ENSG00000243024, ENSG00000243243, ENSG00000243251, ENSG00000244036, ENSG00000244167, ENSG00000244286, ENSG00000244513, ENSG00000244541, ENSG00000244573, ENSG00000244619, ENSG00000244642, ENSG00000244879, ENSG00000245059, ENSG00000245526, ENSG00000245750,
ENSG00000245910, ENSG00000245958, ENSG00000246250, ENSG00000246263, ENSG00000246334, ENSG00000246560, ENSG00000246575, ENSG00000246889, ENSG00000246898, ENSG00000247199, ENSG00000247317, ENSG00000247324, ENSG00000247570, ENSG00000248092, ENSG00000248275, ENSG00000248409, ENSG00000248444, ENSG00000248503, ENSG00000248925, ENSG00000248993, ENSG00000248996, ENSG00000249085, ENSG00000249494, ENSG00000249572, ENSG00000249590,
ENSG00000249673, ENSG00000249689, ENSG00000249740, ENSG00000250222, ENSG00000250299, ENSG00000250362, ENSG00000250634, ENSG00000250762, ENSG00000250770, ENSG00000251003, ENSG00000251357, ENSG00000251445, ENSG00000251537, ENSG00000251550, ENSG00000252192, ENSG00000252211, ENSG00000253125, ENSG00000253133, ENSG00000253227, ENSG00000253273, ENSG00000253320, ENSG00000253395, ENSG00000253603, ENSG00000253669, ENSG00000253702,
ENSG00000253720, ENSG00000253823, ENSG00000253917, ENSG00000253921, ENSG00000254140, ENSG00000254363, ENSG00000254552, ENSG00000254678, ENSG00000254692, ENSG00000254699, ENSG00000254732, ENSG00000254762, ENSG00000254780, ENSG00000254791, ENSG00000254842, ENSG00000254860, ENSG00000254929, ENSG00000254979, ENSG00000255073, ENSG00000255104, ENSG00000255121, ENSG00000255139, ENSG00000255198, ENSG00000255220, ENSG00000255234,
ENSG00000255236, ENSG00000255267, ENSG00000255270, ENSG00000255292, ENSG00000255400, ENSG00000255432, ENSG00000255439, ENSG00000255443, ENSG00000255508, ENSG00000255513, ENSG00000255517, ENSG00000255568, ENSG00000255663, ENSG00000255790, ENSG00000255835, ENSG00000256028, ENSG00000256030, ENSG00000256083, ENSG00000256100, ENSG00000256128, ENSG00000256206, ENSG00000256342, ENSG00000256377, ENSG00000256500, ENSG00000256514
